ZNF555 (zinc finger protein 555)
Homo sapiens, TFLink, small- and large-scale evidence

Targets (103):
- ABHD17A (abhydrolase domain containing 17A, depalmitoylase)
- ACACA (acetyl-CoA carboxylase alpha)
- ACER3 (alkaline ceramidase 3)
- ADA (adenosine deaminase)
- AGMAT (agmatinase (putative))
- AKAP9 (A-kinase anchoring protein 9)
- ALDOA (aldolase, fructose-bisphosphate A)
- ANGEL1 (angel homolog 1)
- ANGPTL6 (angiopoietin like 6)
- AP1S3 (adaptor related protein complex 1 subunit sigma 3)
- ARPC1A (actin related protein 2/3 complex subunit 1A)
- ATP9B (ATPase phospholipid transporting 9B)
- AURKB (aurora kinase B)
- BORCS6 (BLOC-1 related complex subunit 6)
- C1orf87 (chromosome 1 open reading frame 87)
- C6orf141 (chromosome 6 open reading frame 141)
- CD160 (CD160 molecule)
- CDK4 (cyclin dependent kinase 4)
- CEACAM21 (CEA cell adhesion molecule 21)
- CFAP299 (cilia and flagella associated protein 299)
- COPS3 (COP9 signalosome subunit 3)
- CTNNA2 (catenin alpha 2)
- CWC25 (CWC25 spliceosome associated protein)
- DHTKD1 (dehydrogenase E1 and transketolase domain containing 1)
- DNAI4 (dynein axonemal intermediate chain 4)
- DRC2 (dynein regulatory complex subunit 2)
- DRC4 (dynein regulatory complex subunit 4)
- DUS2 (dihydrouridine synthase 2)
- ESPN (espin)
- EVA1C (eva-1 homolog C)
- EXOSC2 (exosome component 2)
- FCHO2 (FCH and mu domain containing endocytic adaptor 2)
- FES (FES proto-oncogene, tyrosine kinase)
- FKSG49 (hepatocellular carcinoma-associated antigen HCA25b)
- FMN2 (formin 2)
- FRMD7 (FERM domain containing 7)
- GALNTL5 (polypeptide N-acetylgalactosaminyltransferase like 5)
- GDI2 (GDP dissociation inhibitor 2)
- GIT2 (GIT ArfGAP 2)
- GLG1 (golgi glycoprotein 1)
- GTF2I (general transcription factor IIi)
- GXYLT2 (glucoside xylosyltransferase 2)
- HAPLN2 (hyaluronan and proteoglycan link protein 2)
- HEBP2 (heme binding protein 2)
- IGSF21 (immunoglobin superfamily member 21)
- IL16 (interleukin 16)
- ILDR1 (immunoglobulin like domain containing receptor 1)
- JHY (junctional cadherin complex regulator)
- KAT8 (lysine acetyltransferase 8)
- LIPA (lipase A, lysosomal acid type)
- LYN (LYN proto-oncogene, Src family tyrosine kinase)
- MAP4K5 (mitogen-activated protein kinase kinase kinase kinase 5)
- MB (myoglobin)
- MED21 (mediator complex subunit 21)
- MIX23 (mitochondrial matrix import factor 23)
- MLST8 (MTOR associated protein MLST8)
- MTFMT (mitochondrial methionyl-tRNA formyltransferase)
- MTO1 (mitochondrial tRNA translation optimization 1)
- NANOGNB (NANOG neighbor homeobox)
- NAPSA (napsin A aspartic peptidase)
- NCKAP1L (NCK associated protein 1 like)
- NLE1 (notchless homolog 1)
- NOL6 (nucleolar protein 6)
- NPAT (nuclear protein, coactivator of histone transcription)
- PLA2G15 (phospholipase A2 group XV)
- PLA2G4C (phospholipase A2 group IVC)
- POMT2 (protein O-mannosyltransferase 2)
- PPIP5K2 (diphosphoinositol pentakisphosphate kinase 2)
- PPP1R42 (protein phosphatase 1 regulatory subunit 42)
- PTK2B (protein tyrosine kinase 2 beta)
- PTPN2 (protein tyrosine phosphatase non-receptor type 2)
- QSER1 (glutamine and serine rich 1)
- RB1CC1 (RB1 inducible coiled-coil 1)
- RFC1 (replication factor C subunit 1)
- RND1 (Rho family GTPase 1)
- RORA (RAR related orphan receptor A)
- RYR3 (ryanodine receptor 3)
- SCN3B (sodium voltage-gated channel beta subunit 3)
- SDC4 (syndecan 4)
- SH2B3 (SH2B adaptor protein 3)
- SLC22A11 (solute carrier family 22 member 11)
- SLC6A1 (solute carrier family 6 member 1)
- SLFN12 (schlafen family member 12)
- SNAP25 (synaptosome associated protein 25)
- SPATS2L (spermatogenesis associated serine rich 2 like)
- SPMIP10 (sperm microtubule inner protein 10)
- SSX7 (SSX family member 7)
- ST7L (suppression of tumorigenicity 7 like)
- STX4 (syntaxin 4)
- SYCE2 (synaptonemal complex central element protein 2)
- TGFB1 (transforming growth factor beta 1)
- TMEM98 (transmembrane protein 98)
- TNFRSF10B (TNF receptor superfamily member 10b)
- TNRC18 (trinucleotide repeat containing 18)
- TRIM15 (tripartite motif containing 15)
- TRIM55 (tripartite motif containing 55)
- TRPM6 (transient receptor potential cation channel subfamily M member 6)
- TTC1 (tetratricopeptide repeat domain 1)
- UTP4 (UTP4 small subunit processome component)
- VOPP1 (VOPP1 WW domain binding protein)
- VPS39 (VPS39 subunit of HOPS complex)
- WNT8A (Wnt family member 8A)
- ZNF675 (zinc finger protein 675)
